Cell type: Immune system cells, Brain
Species: Homo sapiens
Database: ScType database
Tissue: Brain

Expressed markers (10):
CCR6 CD4 CD52 CXCR3 IL2RA ISG20 LTB MS4A1 TNFRSF8 TRAC
